JAK3 (Homo sapiens): relations recorded in MSigDB transcription factor motif sets

JAK3 has its expression controlled by ETS2; MSX1; REL; RELA; STAT1.